Organism: Drosophila melanogaster
Source: Alliance of Genome Resources disease annotations
Evidence codes: IEA electronic annotation

Associated genes (1):
- CG1544 (uncharacterized protein): implicated via orthology, IEA based on DHTKD1 (Hsa), Dhtkd1 (Mmu)

Disease: 2-aminoadipic 2-oxoadipic aciduria
An amino acid metabolic disorder characterized by defects in L-lysine degradation resulting in variable neurological symptoms but in many cases patients are asymptomatic that has material basis in homozygous or compound heterozygous mutation in the DHTKD1 gene on chromosome 10p14.
Identifier: DOID:0111453
Synonyms: 2-ketoadipic aciduria; AAKAD; alpha-aminoadipic aciduria; alpha-aminoadipic and alpha-ketoadipic aciduria; aminoadipic aciduria; AMOXAD
Parent terms: is a autosomal recessive disease; is a amino acid metabolic disorder
